Organism: Homo sapiens
Source: ChIP-Atlas target genes
Method: ChIP-seq peaks within 1 kb of the transcription start site, averaged over public experiments; at most 1,000 genes are listed

Genes ranked by mean peak score (12):
MTRNR2L2, PAXBP1, MTRNR2L8, USP17L5, USP17L30, USP17L29, USP17L28, USP17L27, USP17L26, USP17L25, USP17L24, BAIAP2L2

Factor: CHUK (component of inhibitor of nuclear factor kappa B kinase complex)
